Kinase: RAF1 (Raf-1 proto-oncogene, serine/threonine kinase)
Species: Homo sapiens
Database: KEA3, PhosD.All library
Content: substrates predicted by PhosD

Predicted substrates (378):
AKT1, HNRNPC, NTRK3, VRK2, ABL1, CDK4, TARBP2, RANBP2, GPX2, FHL2, STAU2, CDK8, DMPK, TRAF3, SREBF2, PRKAA1, VASP, HDAC6, KSR1, DYRK1B, CRKL, ATR, ILK, SMAD1, GRB7,
IRAK1, ZHX1, BIRC2, HHEX, MTA1, STK3, MAX, SHC1, SMARCA5, ASB9, TYK2, MAPK8, MAPKAPK2, PRKCZ, ASB2, RPS6KB1, MAP3K1, MYO9B, WNK1, PRKCA, MYF6, CDKN2A, MYB, DHX9, PRDX1,
LRRK2, CDK9, CDK2, MICALL2, GAB2, MNAT1, FRS2, MAP3K5, DNM2, AIM2, PRKCD, HIF1A, RET, TCF12, BRCA1, PML, MYCBP2, IRS4, EGFR, CSNK1G2, CDK1, IRS1, MAP2K4, CHD4, CHD7,
EZH2, CKB, TIAL1, DAB2, KSR2, ALK, HNRNPA0, PARP10, SRSF1, DBNL, HIPK4, LMCD1, NONO, SRXN1, ALX4, BRAF, IGF2BP2, IKBKB, SCO2, IGF2BP3, POT1, PRKACA, SMAD7, RNF130, DMAP1,
NABP2, CSNK2A2, MAP3K7, TXN, SOX2, CDK7, FYN, MCM7, PHLDB2, NEBL, BCR, STK26, TRIP6, TRIB1, UBTF, MATR3, RBM48, CHD6, PTPN14, HIPK3, GSK3A, LIMS1, YBX1, PDCD11, MITF,
RNF115, RIMS2, MCM2, SQSTM1, TRAF6, HUWE1, PABPC4, ZEB2, EPAS1, DCLK1, TRRAP, NMI, RABGEF1, YBX3, GRB2, JAK2, HNRNPD, TNKS2, PAX3, SMAD3, SORBS1, CDK20, SRSF2, CHD3, SH3KBP1,
RPH3AL, IRF3, MYOD1, TFAM, DAPK1, INSR, RNGTT, SRSF3, TRIM54, SMARCC1, PDPK1, RAD23A, ZDHHC17, IKBKE, KIDINS220, SRC, TRIM21, RCOR3, KDM1A, MTPN, RPA1, PIK3R1, UBAC1, STUB1, SMAD2,
CKM, CBLC, GSK3B, SARS1, NFKBIA, MYO9A, NOTCH1, PLK1, FHL3, POU3F3, NCOA3, LATS1, RBMS2, SYNCRIP, RPA3, PAK3, DICER1, HNRNPCL1, CDK6, PDGFRB, MAPK3, MAP2K2, NCOA1, RAF1, LMO4,
BIRC3, SMAD4, SORBS3, EIF4B, TRAF5, CDK3, NEK2, EIF2AK2, HOXC4, SIX3, HOXA3, CSNK2A1, DNMT3B, TRIM63, AIRE, KARS1, ARAF, MAPK14, USP28, PSMD10, SH3BP4, SREBF1, CRK, NUAK1, PXN,
SNRNP70, MELK, TES, VAV1, CNKSR1, PLK3, PRDX4, ROCK2, BIRC7, TRIM6, ARHGEF2, RPS6KA3, PRKG1, MAPK7, VAV3, RNF2, TERF1, RFXANK, PAK1, XIAP, RPA2, MAPK12, DGCR8, TONSL, LTK,
PAK2, SNIP1, TRIB3, TRIM55, LYN, ECT2, TOLLIP, PRRX2, PDLIM7, PACSIN3, STRBP, MAPKAPK5, SSB, CHD5, ENAH, NCK1, GRB10, PRKRA, MAP2K1, PLCG1, PRKDC, NOXA1, TNIK, RYK, NSFL1C,
ILF3, MAP4K1, SPEG, JAK1, FARSA, TPR, ADNP, EIF3B, NUCLEOLIN, TIAM1, GATA4, CAMK2D, HNRNPF, TCF3, MYC, SSRP1, ARHGAP9, CCDC124, CNKSR2, SGK1, CDC5L, FGR, EIF2S1, PIM1, U2SURP,
MXD1, KDM5B, SMARCC2, DCUN1D1, DNMT3A, SFPQ, STAU1, SYK, DAPK3, MAP3K4, HLCS, TRIM28, LIN28A, HMGB1, BCAR1, SSBP1, MAPK1, LIN28B, MPRIP, NEK11, MAP3K3, BARD1, MAP3K8, TRAF2, PRRX1,
CDK5, ELAVL1, WAS, EEF1G, POU5F1, HBP1, SH3GLB1, PRKCE, MCM5, LCK, PRKCI, RAVER1, MCM6, GSTP1, TGIF1, ROCK1, RIPK3, PTGES2, BRAP, MNT, SOS1, PAX6, GATA1, GAB1, DNMT1,
BIN1, GATA2, EP400, CHUK, MKNK2, SOX10, MAP3K10, MYOG, CILK1, MOK, RPS6KA4, POU3F2, NEK9, AFAP1, NKX2-1, LASP1, IGF2BP1, RPS6KA2, SMARCAD1, PBK, MTA2, NEDD9, RPS6KA1, MEOX1, PABPC1,
SHANK3, FHL1, MKNK1
